Sylvilagus palustris: curated Gene Ontology annotations
Source: UniProt-GOA
Evidence codes: ISS sequence or structural similarity

mitochondrial inner membrane (cellular component, GO:0005743)
- MT-CYB (Cytochrome b): located in, ISS
